JUN (Jun proto-oncogene, AP-1 transcription factor subunit) (part 8 of 11)
Homo sapiens, GTRD 20.06

Method: at least one ChIP-seq meta-cluster of the factor in the promoter, -1000 to +100 bp from the transcription start site

Bound genes, continued:
SLC47A1P1, DDX59-AS1, MFRP, AL135910.1, ENSG00000283511, TRIM33, AADACP1, SEL1L3, ENSG00000253543, AL590408.1, AL138895.1, GUSBP11, ENSG00000280064, SEC13, BHLHE22-AS1, ENSG00000236216, CCDC86P2, DCTN4, AC127024.5, KLC4, LONRF2P1, AC073314.1, PRKG1-AS1, RNF167, AC104063.1,
LIN7C, RNU4-9P, CSTPP1, TCHHL1, AC069023.1, ENSG00000218672, HSD17B1, SLC4A8, LINC02547, KRT8, ENSG00000257878, NDUFC1, ZNF674-AS1, OVOS2P, TACR1, LRRC20, RN7SL600P, SUN3, AC104521.1, FHOD3, ITGB3BP, ENSG00000223546, ENSG00000234535, ENSG00000263017, ENSG00000239254,
UTP4, AL590787.1, ZSWIM9, RAMP2-AS1, KRTAP4-2, ST8SIA5-DT, PPP2R5D, LOC124900238, AC104653.2, KCNK5, ZNF286A, CHPT1, ENSG00000248161, ATOSB, CARD6, ENSG00000218018, ENSG00000224031, AC008115.1, AC068987.2, Z99572.1, RNF125, AC009720.1, CHERP, AC090109.1, NCALD,
CLCN7, ENSG00000270136, RNU6-881P, FAM133A, AC067751.1, CSRP1, LOC101927609, RBM23, LOC105379388, PTPN13, CCDC87, HNRNPR, B4GALNT1, MIR6784, AFP, TMEM14B-DT, MTND4P35, COPG1, ENSG00000278041, ENSG00000228938, C9orf43, SBSN, LINC01888, TRIB1, PPP1R7,
ZNF775, ENSG00000280122, SLC12A5-AS1, ENSG00000258981, PLA2R1, LOC124903418, AL354707.1, ARPIN, ZFR2, ISG20L2, SWT1, HNRNPH1P1, ODF4, RN7SL823P, AL158151.4, MSRA, COMMD7, SLC17A3, LINC02941, MTIF3, LDLRAD1, ENSG00000254610, TYMSP2, ENSG00000253772, MYBPHL,
APOL2, GTF2IP4, DUSP1, AL358790.1, HIPK3, RAB11FIP2, GSDMA, UNC5A, ENSG00000261130, USP6, CNTN5, ENSG00000267692, ENSG00000215110, TAGLN3, TLCD5, HSD11B1L, ENSG00000272772, HACL1, ENSG00000273049, RORA-AS1, LRP12, ENSG00000279930, FAAP100, RN7SL478P, TUBA4A,
SYNE3-AS1, RETREG1, IFRD1, GBF1, TNS2, RPL7P52, SCGB1C2, H1-9P, PPP3CB, LOC124902178, C8orf44, AC011472.3, PLCH2, SNORA3A, ENSG00000259363, DUOX2, FAM186A, LINC02249, AC084706.1, ATP13A2, COPA, RAB3B, ASS1P7, RPL6P28, IFI6,
DIPK1A, ENSG00000280416, TMEM62, LIME1, AMBP, ENSG00000228350, PPDPF, ENSG00000258711, RPSAP46, CDC20, LINS1, GLS, ENSG00000228835, MTUS1, CYP2J2, ST20, ENDOV, THSD4, SF3A3, PGLS, AL121890.5, SMASR, ENSG00000279433, C17orf113, GPRC5B,
AC092546.1, LAMP5-AS1, ZNF433-AS1, RNU6-743P, ZNF569, ENSG00000273784, ROMO1, MRPL53, SMIM20, TAPBPL, MCM3AP, LINC03122, KRT13, UBAP2L, MIR4453HG, AC092755.1, DACH1, TMEM216, MTX1, BORCS7, CLN3, AC008667.4, ACOX1, STIL, RNASEH1,
CYB5B, IFTAP, CALR3, ZDHHC12, RNU7-55P, PDIA6, RAB6B, NDE1, PRICKLE1, POGK, ACVR1, TANC2, ENSG00000198788, WASHC2C, ALDOC, ENSG00000254906, NR2F2, INIP, ARAP2, NPAT, RBM20, LINC01451, SLAMF6, PLAC9P1, AP1B1,
SGCD, AC107308.1, FZD7, OBI1, KCNAB1-AS2, VWA8-AS1, STC2, ENSG00000171570, SLC41A3, RNU6-1327P, ENSG00000275480, MXD4, ENSG00000267986, UNC119B, CARTPT, ENSG00000227776, MIR4736, FXR1, FAM13A, VBP1, MYL12B, AC003685.1, LINC03011, ENSG00000254601, ENSG00000267002,
NTN1, TMOD4, VSIG10L, GHDC, UBB, WSB1, ENSG00000251484, PTPRS, TSPOAP1, BZW1-AS1, SNORA65, ENSG00000230882, GNPDA1, AL035252.3, SLC31A2, ST8SIA2, SRRM2-AS1, AC243773.2, C10orf143, RPL7AP8, TMEM8B, FBXO41, MDC1, LOC100421387, ENSG00000260081,
PSRC1, ENSG00000227195, RNU6-826P, ENSG00000231031, CA14, UQCR11, PLPP6, BCL6B, SNX10, DPY19L4, CATSPER4, DNMT3B, NCR2, AL355303.1, MRPL40, GK, OR7E47P, CD46P1, AC116667.1, ENSG00000182621, SP8, RNU11-4P, BRK1, MRPL2, KAT6A,
TWIST1, ENSG00000227616, CCDC183, ENSG00000271219, ENSG00000178654, MIR1258, SPCS1, HERPUD1, LRRC40, INPP5J, LINC02572, ERMP1, DUSP13B, COPS5, ZNF473-AS1, ENSG00000279789, ILDR2, PLEC, SEC14L5, AL021153.1, BLOC1S5-TXNDC5, ENSG00000269547, PROX1-AS1, SELENOF, CNOT8,
SNORD20, KATNAL1, SCGB2A2, IFT122, POLR2K, ENSG00000242737, DHRS4L2, ZNF667, AC022447.2, UMLILO, FOXS1, SPATA41, VEGFB, NXPE2, ENSG00000237268, SLCO1B3-SLCO1B7, INSM2, ENSG00000229399, MS4A7, ENSG00000279007, MYO5C, CCL8, MDM2, AC091564.2, UBE2C,
SUSD5, CBX6, ENSG00000255364, AL359636.2, ENSG00000233058, GASK1B-AS1, ENSG00000275968, AC011525.1, ENSG00000243828, MIR4299, TBCC, DNAJC5, FGL2, AC121761.2, HOXA13, GM2A, ETNPPL, ADGRL1, PSKH2, MKLN1-AS, ENSG00000255864, CNOT6L, AL138831.1, AL391095.1, OVCA2,
DBIL5P, ZNF487, ZGLP1, PRKD3-DT, UBAP2, FOXD3, TATDN1, TMEM242, UBAP1, Z69720.1, RPL18AP5, IL6-AS1, KDM4A, CYP4X1, BOLA1, RHOJ, RPS6KB1, ENSG00000276362, ABHD3, CALHM4, PORCN-DT, CISH, DNAJB6P8, LINC02963, DMRTA1,
TARS2, TREML2, TRIM67, ENSG00000268790, ENSG00000279883, AF213884.3, ENSG00000279469, NKX6-3, SMG6, TREX1, ORMDL3, PTRH1, CCDC40, H2AC1, AC100778.3, DDX55, ENSG00000279144, ENSG00000263482, RNU6-554P, KRTAP10-4, TRBJ2-6, PABPC1, ENSG00000274798, HIST1H3B, ENSG00000264655,
ACOT8, GLUD1, AC092118.2, KCNJ16, WDR75, TTYH3, TNS4, ENSG00000231310, RNU1-67P, PNOC, SGIP1, LGALS3BP, CYSRT1, ASTILCS, MIR1294, GET3, UBE2R2, ENSG00000257951, AC096772.1, SOHLH2, ENSG00000178082, PMEL, ENSG00000261514, SLC37A3, ARHGAP45,
AP1G2, ENSG00000257921, ENSG00000235513, WDR86-AS1, CYSLTR2, LINC00933, SPOCK1, C5orf24, AC233728.1, RPS2P37, ZC3H4, SNAP25-AS1, ENSG00000250656, ENSG00000264070, DAD1, LINC01322, USP31, AL136531.1, RNU6-993P, SESN1, AC063926.1, NAGLU, MIR4519, EPB41L5, TMEM82,
AC239800.2, PCF11, AP003068.1, EHD1, LOC107983981, TRIM11, DMAP1, COL6A2, SLC38A2, IL9R, ZNF566-AS1, AC138207.4, PTOV1, ERV3-1, AC104984.2, AC009133.4, ZNF343, TMEM121, RPS8, PARVA, PIM1, NABP2, LINC01788, ENSG00000231170, EYA2,
GLIPR1L1, DHRS11, CYB561, PSMB7, ENSG00000279858, PDGFA-DT, SBNO1, GLRA2, ZMAT5, LINC02951, TTF1, FGF14-AS2, AC092295.1, TGFBR1, SMAP1, PRDX3, POLG, COQ10B, ENSG00000268797, MZT1, KBTBD13, IGFL3, B3GALT4, PBX1-AS1, DNAH6,
H2BL1P, PRLHR, PROK1, RNU7-95P, ENSG00000237361, ATL1, EEF1B2, RNU6-929P, AC005479.1, FAM76AP1, SLC22A14, TJP2, NDUFA13, LYPD3, AL122035.2, ENSG00000233639, AC100793.2, ENSG00000227227, NBEAL2, NEU1, AK9, AC073218.1, MCFD2, NCKAP5, NPC2,
CD44, NDUFS5, RTL8A, UNC5C, AC084018.2, LINC01479, PMS1, TMEM38B, ACAA1, MMP25, PSMG1, ENSG00000229112, GAPDHP74, TSEN54, TRIM47, ENSG00000238141, ENSG00000254363, LAT2, ENSG00000257114, BORA, ENSG00000233438, IPO11, CAT, RN7SL160P, RNF144A,
ENSG00000269139, KCNE4, GIRGL, SYF2, OXER1, SNORA49, DMXL1, AL049829.2, TRAJ23, RN7SL371P, KNTC1, ENSG00000231859, RNU6-278P, CDK18, GNA11, LOC101929494, MMEL1-AS1, IQGAP2, TAX1BP3, ODAD2, EGR2, MIR100HG, PROKR2, ZNF185, TAF1C,
LOC100419775, ENSG00000225675, ENSG00000279011, MYLIP, ZRANB2-DT, HOXB9, CRIM1, MAPK1IP1L, SDHD, AL118558.3, ZNHIT6, CDK16, C20orf203, RNA5SP53, ENSG00000222439, LINC01460, MED11, LOC101927702, CLEC4A, TGM2, AL807757.2, HNRNPA3, ENSG00000272104, POLR2H, MAFTRR,
LDB1, ENSG00000257680, ZSCAN26, DSCAML1, AL353658.2, LDB2, AC091564.6, ENSG00000277142, TRIM6-TRIM34, REDIC1, DENND5B-AS1, ENSG00000234695, HERPUD2-AS1, NOC2LP1, MAGT1, TIMM17B, ENSG00000186184, RNU6-608P, TRBV3-1, ENSG00000263370, VTI1A, TSKU-AS1, AC007250.1, AC004908.2, LACTB,
LINC02328, SCAND3, PKLR, ENSG00000231808, MIR3130-1, ENSG00000258620, NOTCH3, LOC124907978, C12orf74, LOC101929718, ADRA1D, RFX2-AS1, EIF4EBP1, RIOX1, TBR1, SHOX2, ENSG00000279199, ENSG00000277748, ALG1L1P, SLC35E1, RNU6-1125P, STAR, ENSG00000224680, MAJIN, PRICKLE2-AS1,
PRKAG3, BTG1, AL358933.1, AL590714.1, ENSG00000279923, ZC3H7B, ZNF781, ENSG00000232273, COX18, LINC01932, TAGAP-AS1, ENSG00000238045, SCNN1B, ENSG00000232455, STXBP2, ZNRF2, GLDC, BUD13-DT, LRRC36, ENSG00000259924, DUT, GLYATL1-AS1, TRMT10C, RN7SKP38, AC005841.1,
MTCYBP37, CCDC169, AC010997.5, ENSG00000263682, ICAM2, CYP1B1, ENSG00000235243, RNU7-194P, AMIGO1, TRIM16, ENSG00000229647, ACBD7, MTCL2, PRKAG1, ATP6V1FP2, COL4A4, DAPK3, LOC100421009, AL354861.3, RPS15AP1, USP37, ENSG00000258704, LINC02193, AP003068.3, LINC01126,
MAST1, AC103740.2, LINC00112, SH3BP5-AS1, AC007996.1, ENSG00000216906, ENSG00000259781, ZBED4, RNU6-1251P, SPART, PRPSAP2, HS2ST1, JAK3, LTBR, ENSG00000241350, CYMP-AS1, SNORA33, ENSG00000250692, LOC105370047, ENSG00000223745, CHGB, ATF7IP, CDIP1, ENSG00000272801, FAM110C,
ENSG00000236021, AAK1, NDUFC2, ENSG00000224679, SIGLEC7, BRWD3, SNX25P1, KCNA7, TMPRSS4, ENSG00000234174, MOXD1, TRAPPC4, AL162431.1, LOC105372710, RNU6-397P, AC127496.2, AL033381.2, SMARCD3, DHX36, SNORD28, MIR7153, ENSG00000273340, APBA2, ENSG00000237922, FAM149DP,
KLHL29, SPATS1, ENSG00000279992, HDGFL2, PSEN2, EEF1GP3, FAM13C, RIPPLY3, ASCL5, USP28, RBMXL3, LOC105375888, TIMM23B, AC004233.2, HAGH, SIX1, AC078962.1, CRLS1, QRFP, DDX46, LINC00857, ASIC1, ADAMTS13, AP000808.1, ENSG00000279594,
C9, TCP11L1, P2RX2, SERTAD1, C20orf141, ENTPD5, ENSG00000278993, ACSL4, ENSG00000213590, ZNF341, ENSG00000236333, CNTFR-AS1, SRPK2, ENSG00000280414, ENSG00000229754, FAM47E, YIPF5, ENSG00000267059, AC074183.1, TTC39A, TRAJ1, WRNIP1, ARRB1, ZBTB4, DMGDH,
RN7SL646P, TDRD3, BLZF1, AC090044.1, C1QTNF7-AS1, PHKA2, AL138808.1, IPO9, RSU1, SHMT2, ENSG00000267416, NPR1, GOPC, ENSG00000224700, ENSG00000273736, ENSG00000283430, RNF150, THBS4, CYP1D1P, MUC6, MRPL19, PTX3, AC078828.1, AC090948.1, FRRS1,
AC005034.3, ENSG00000265099, ENSG00000267662, TNS3, ENSG00000219491, GPNMB, TMEM256, XPNPEP1, AC000068.2, MRPL55, ACSF3, CPLANE2, ENSG00000279045, ENSG00000271980, SSH2, ZNF281, PSEN1, ENSG00000278819, RGS18, LINC01968, MIR3619, AC011753.2, LOC124900372, ZSCAN21, LSM3,
SPAG4, FXN, CRY1, SNHG11, AP000282.1, TRIAP1, ZBED11, HIF1A, ZNF436-AS1, ENSG00000269038, ENSG00000250771, ARHGEF25, CIRBP, CNN2, MT-TT, AC003101.2, LOC100421116, ENSG00000259630, SARNP, NDUFB1, PICSAR, ENSG00000226243, AC127002.2, EMC8, NDUFS6P1,
RDH11, VTRNA2-1, LARP4, ENSG00000231544, SOD1, TBC1D1, HSD3B7, DHODH, SBNO1-AS1, ENSG00000232855, RN7SKP122, SYNJ2BP, RNU6-913P, BX322234.2, ENSG00000269181, TMEM178A, METTL8, ENSG00000212952, ALX3, IL10RA, WNT4, AC025259.1, ANAPC13, DUSP4, AC098828.2,
IFI27L1, GTF2H5, CAPS2, MPP4, MYO3B, ACBD3, ENSG00000253907, GMPR2, MAN1A1, FOXO4, CNOT2, ENSG00000250645, RANBP3L, AC109460.4, MTCO1P11, CDH12, LINC02950, ENSG00000225046, SEPTIN5, PPP3CC, PABPC1L, CHRNB2, AVPR2, CAPN13, DUS3L,
EPDR1, NMT2, TRBV9, ENSG00000254271, CYFIP1, PITHD1, RPL7P24, ENSG00000224505, TTLL1, ARHGEF38-IT1, RTP1, PARP12, TCTN2, LINC00184, PLCB2, NPC1L1, ENSG00000277269, YARS2, OLR1, AC005972.1, RNU6-927P, POU3F1, GBX1, MIR23A, MTRES1,
ENSG00000265168, SNORD116-26, ABCD1, PAX8, SUGCT, SMTNL2, DRC12, ENSG00000224886, KLK15, RPS6KA3, ENSG00000250264, TOB1, ENSG00000225205, SPTBN5, RBM19, ENSG00000229143, STUB1-DT, PCAT19, LTK, LINC00472, PALLD, RNF103-CHMP3, LHX8, ERO1A, MIR124-1HG,
CYB561D1, MGP, SLC4A2, ENSG00000275406, NUSAP1, C6orf136, CDC50B, AC023830.3, RN7SL664P, AC005546.1, NT5E, RNU6-532P, ASL, MMP16, ARTN, AP000432.1, SRP19, GTF2I, LOC646548, RNU1-91P, HDAC9, ENSG00000269749, GNL2, AK1, GABARAP,
MLF2, PGM5, GRK3-AS1, AL589935.1, NDUFB7, ENSG00000226427, AC135178.4, LOC105370460, OSTC, LOC100421259, MIR4452, GOLGA8B, FBXO11, ADGRE5, ARMCX3, RN7SL4P, CORO7-PAM16, TMEM255B, SACK1F, XPA, GREM1-AS1, KCTD16, AC098850.2, AL359878.1, AL080251.1,
LINC02029, DNAJC12, GIHCG, AL357500.1, CCDC74B, ZNF438, ZNF562, FOXL1, LINC01585, MPLKIP, OGA, MIR4428, ELOVL4, ABHD6, ENSG00000280991, TTC38, CALCA, KCNE1, CERS2, APOLD1, ENSG00000228700, NAA50, AC099811.5, LINC02915, ARMC1,
TBC1D12, REEP6, RN7SL231P, ENSG00000233492, CASKIN2, RNA5SP199, EIF3D, TNFRSF21, MOCS3, AC015802.5, SPEM3, MAPK3, SEMA3C, RPS2P24, MIR6811, WDR5, SLITRK6, EEIG2, RBBP9, COL25A1-DT, HSPA2, GABRB2, ENSG00000230056, AC005746.1, RNA5SP131,
LINC01128, METTL24, MIR4251, PLEKHF2, OLAH, IFT56, ENSG00000267340, ENSG00000248235, LINC-PINT, LINC02511, AC023310.4, ENSG00000253917, ENSG00000251516, FDXR, MARVELD2, DMTN, AL121999.1, ALDH7A1, ENSG00000238231, KNOP1, BMP2, AL450344.3, RNF168, LOC102724877, NAV3,
TMEM170A, AL360157.1, LINC01931, MIR4316, TERC, CLMAT3, VASN, BAIAP2, RNU6-730P, SLC2A9-AS1, CAV2-DT, RCE1, CD52, ENSG00000169093, JAGN1, KCNQ1OT1, ENSG00000265313, RAC2, KIF4A, MT-TG, CDH10, PLAG1, IQCH, DGKZ, ZNF234,
C2CD2, TSSK6, WASF2, PTPN11, MTND5P18, PXDN, HIF1A-AS3, SGPP2, AP003031.1, KCNMB1, SLC33A2, RAB20, CCDC28A-AS1, LINC00607, LPGAT1-AS1, MLLT1, GUCY1A1, LOC105374768, RNU6-235P, CENPK, RCOR3, SNORD101, MRAP-AS1, AC007780.1, PRAME-AS,
COL2A1, STRIT1, RLBP1, TAFA2, LCOR, PODNL1, KRT7, AC024267.3, ENSG00000233836, DPH7, AKIRIN2, VDR, SIRPA, DIP2B, RPL24, FAM66B, LINC01637, ENSG00000235619, FBXL7, ENSG00000283023, ENSG00000279937, RNA5SP379, ENSG00000256646, MEFV, PNCK,
HAS2, C22orf39, ENSG00000279137, PTPRE, AC107081.2, SASS6, LOC107985020, HAPSTR1, ZNF697, OXR1, TMX2, BRIX1, PGAP1, ENSG00000236847, MIR16-2, UGT2B15, KIF25, MCAM, RPIA, MIMS1, CCL3, ENSG00000258741, ZNF441, ADAMTS8, KCND2,
PCYT2, YIPF4, RNY3P16, AGA, SEMA3F, FNTB, ENSG00000269763, ENSG00000216378, ENSG00000184414, AGPAT5, RAD23B, LINC00278, AC083843.2, ENSG00000275645, ATP4A, MEX3B, ENSG00000274520, ENSG00000205622, TOMM20L, RNF182, SNORD99, PPP1CC, ANKRD42-DT, BTNL12P, AMDHD2,
NREPP2, CSNK1D, LRRC61, ENSG00000227842, KNCN, NAT8, SLC44A5, EML6, AQP5, M6PR, RPL31P43, SKOR1-AS1, SPATA24, TMEM127, RNF6, GRIN3B, INAFM1, ENSG00000249755, ENSG00000223734, RHNO1, LOC124900433, MYO1E, AL160006.1, ENSG00000229931, AL135746.1,
SLC2A1-DT, DIO2, ENSG00000229497, FOLR1, RNU1-18P, RASGEF1B, PPP5C, INKA2, BBOX1-AS1, SPRYD3, STK35, RNU11, TMEM238, C2orf92, CEP120, ABCC13, PLXND1, AC018553.2, PPFIA2, B3GNT5, SGO2, PARP15, DLGAP5, RPL26P20, PPP1R35,
AL355472.2, LRRC27, CARHSP1, ENSG00000253884, ULBP3, THNSL1, PDCD4, MYB, RN7SL521P, LINC03064, ENSG00000215156, AKR1C3, ENSG00000254042, KRABD5, AL683813.1, RN7SL359P, TMEM72-AS1, LYN, AC011352.1, AP002433.1, ADGRD2, ZBTB20-AS5, IGFALS, LOC105372441, LINC00605,
C1QL4, ENSG00000182057, SYN1, KLF2P2, PLEKHN1, TNPO3, ENSG00000268015, FAM107B, MHENCR, AC106739.1, LINC01781, PFKP-DT, SLC25A27, MIR6720, FXYD2, VTRNA1-3, ENSG00000228848, MIR6763, LMX1B-DT, RAB13, SENCR, AC135371.1, RPA1, ZNF280C, LONP2,
RN7SL278P, AAMDC, RIPK1, NTM-AS3, GATD1-DT, PBX3, KATNIP, C3AR1, RNU6-919P, ARF4, ENSG00000278876, ZNF709, LRRC3B, MNS1, CYB5R3, IGF2, TET2, ACTR1B, MTF1, ZNF836, ENSG00000267764, AL591623.1, ENSG00000260624, HTR2A, ANKRD9,
MLH3, DHH-AS1, LOC100419928, ENSG00000281273, ZNF155, UBTD2, CCR10, TJAP1, LOC105372703, GRHL2, PNPO, ENSG00000270804, MSANTD4, ZNF469, TMEM51-AS2, IL2RG, EPM2AIP1, LRRC4C, RNA5SP74, RPUSD3, FUT7, ENSG00000277553, ZNF354C, ZNF66, LINC03057,
TRIM14, PCNA, SMIM19, RXYLT1, GRID2, LOC105374171, ENSG00000273904, SNORD12C, GPR157, RNVU1-19, NHLRC3, IL12A, MMP12, NHLRC4, RAB7A, COX16, AC027682.3, CSF3R, LINC02274, IGBP1, TRPC6P5, CDT1, NCBP1, AC003986.1, CHCHD1,
TUBA1B, NLRC3, ADAM22, RNU6-800P, SCFD2, YBEY, APCDD1L, SH3TC1, PDGFRL, XPOTP1, RN7SL575P, LOC101928596, ENSG00000279861, BHMT, SBK2, LINC00173, STX2, ZNF302, LINC00189, MIR584, F2RL2, PDZK1IP1, ENSG00000239503, DAG1, GTPBP3,
ENSG00000240800, AP003680.1, GGCX, PON2, AL358393.1, P4HA2-AS1, MMP15, SEC63, HEPHL1, ENSG00000280904, AC008686.1, GPSM2, ZNF674, ENSG00000258665, EFNB2, AC087393.2, POLR1HASP, MOCS2-DT, RNU6-921P, RNU7-20P, ENSG00000279884, SARS2, ENSG00000268858, AC034198.2, ENSG00000270344,
LRRC42, CEP85, ENSG00000249956, TMEM209, SLC16A9, BCAS1, RPGRIP1L, PACRG-AS1, UBN2, DDHD1-DT, TRIM41, TPSG1, ENSG00000232104, RWDD2B, ENSG00000228507, PPP1R13B-DT, ANKEF1, ZNF816, ZFHX3-AS1, MIR4422HG, MROH2B, UNC45A, TLE2, BAG6, ALKBH8,
ENSG00000265815, RNU6-952P, KCNQ1, CCDC170, HYDIN, KLHL26, ABLIM3, RN7SL820P, WDR43, SCARA3, ADGRG2, ENSG00000273512, LOC105372253, PSAPL1, SLU7, S1PR2, NT5C, ENSG00000124224, ENSG00000248916, KIF5C, RNF17, ENSG00000237126, SLC6A14, FHL3, NRXN2,
MBD2, CD200, TMEM61, ENSG00000223559, SLC29A1, ZNF821, TAF11, ENSG00000273025, GTPBP4, UCK2, SIPA1L3, KRTAP4-11, LINC02752, TUFT1, TNFSF4, IFITM2, AC068473.2, GRAMD2A, AC120024.1, ENSG00000259775, BTBD18, ENO1, CHMP1A, ZNF17, TCF4-AS1,
SIGLEC15, ACSS1, SH3BP4, KAZN, CCL24, PTGDR, LOC124902860, CFI, LRRC3C, RNF122, MYH11, ZKSCAN7P1, RIPOR3-AS1, KGD4, ARHGAP27, EPAS1, HNRNPRP2, HMGN3, DNTTIP1, QRICH2, RPL21P12, ATP1B3, ENSG00000238058, RIOK1, FOXF2-DT,
OGN, DHX29, ENSG00000251118, ENSG00000267324, TMEM41B, TUG1, ZNF217, REST, PCYT1A, ENSG00000281348, AC027343.1, ENSG00000227543, AL360295.1, HDIP1, SFXN5, NINJ2-AS1, BZW2, KIAA1614, FIS1, AQP6, AC104695.4, SRP14-DT, VAV2, AC007406.5, CTU1,
JSRP1, AC103843.1, PROB1, ENSG00000224727, ENSG00000283270, COBLL1, BMS1P1, ZNF485, CEACAM6, GOT2, AP3S2, PRXL2B, SALL3, OSER1, TNFSF12, SMIM43, REEP2, ENSG00000253821, FAM229A, ZNF652, WDR90, ENSG00000253320, TIMMDC1, LOC100131496, RAPGEF1,
RPL17-C18orf32, ENSG00000270808, SAMD11, TMEM248, ENSG00000260233, SDCCAG8, AC005779.1, PLK1, LINC01503, VAV1, WBP2, SOAT2, DPP10-AS1, AC087388.1, AC013452.2, AC008906.1, AL449266.1, KCNK10, ENSG00000273373, SFTPA2, MFNG, GABBR1, KDM5B, TYMS, PIP4K2B,
AC139795.2, NR2F2-AS1, AGK, ENSG00000279329, ENSG00000257488, PCDHB16, SOCS2, FAM177B, ENSG00000235088, FOXL2, AC006238.1, ENOPH1, TILRLS, B4GAT1-DT, ENSG00000276496, VPS41, LINC02432, TEKT4P3, AL645608.2, PLEKHA4, TENT2, ENSG00000231034, SF3A1, TMEM267, MMP23B,
IQGAP3, SH3GLB2, PDGFB, AF111167.1, RDH14, ENSG00000274272, CCDC126, PDZD11, PCDHA8, TCFL5, PGGT1B, TUBB8P7, PRODHLP, SUGCT-AS1, SNORD58A, RILPL1, ENSG00000223813, LINC01145, UGT2A3P7, TAS2R60, TLR12P, SH2D7, MEIOC, AL355483.1, MBP,
CENPX, AC105415.1, XPO1, RNU6-304P, XKR4, METTL3, LINC00323, SLC30A3, FOXL2NB, SRCIN1, NEXN, TTC9B, ENSG00000239523, TRDD3, ENSG00000280893, KLRF2, LOC124901405, SNORA41, ADAP1, ENSG00000223935, AL162595.2, TMEM233, SCARNA13, UBE2N, RBM4B,
TTLL3, TLR1, ITGBL1, POLR2J4, POP4, TAF5, TRAV14DV4, SPRING1, RN7SL415P, ABCA15P, C2, VAC14, SELPLG, CMC1, LOC124906140, PRECSIT, PATJ, MIR4425, MYO15A, VXN, RN7SL636P, SLC25A47, ENSG00000251802, SLC4A4, RPL9P24,
SYF2P2, ENSG00000238221, LINC01870, LOC101929021, AL139142.1, LYSMD4, IL40, AP000692.2, NEDD9, BICRAL, NR4A1AS, DICER1-AS1, GNG12, ENSG00000246982, AC114737.3, METTL23, GRM4, AC039056.2, ENSG00000258090, EMSY-DT, ENSG00000186448, AC115618.1, PTPRF, TRBC1, SSPOP,
GALNT14, PPP4R3B-DT, XRCC4, ZNF532, FZD10, H3P7, PTGER3, BCL7C, ENSG00000188002, LOC101928894, MTA3, DELE1, ENSG00000234614, GBGT1, HGF, AC073050.1, DCUN1D4, RSRC1, TIAM1-AS1, ENSG00000250622, AC079790.1, ENSG00000163156, RFX5-AS1, TRAJ5, CBR3,
MIR27A, RPS6, AL139317.3, ENSG00000232162, NIPA2, MIR34AHG, ENSG00000217805, ARHGAP22, KAZALD1-DT, GNG5, DPEP2NB, RNY3P12, MROH8, AL122125.1, KIF7, SNORD49A, DLAT, TRAM1, EIF2A, KRTAP10-2, UQCR10, SMIM14, NR0B2, MSRB1, LOC100289230,
ADSS2, AC007637.1, RNU1-19P, CHRM3-AS1, AMMECR1, ZNF583, GPBAR1, PEA15, RNA5SP18, ZNF564, MTMR8, ENSG00000251131, CADM4, SLC25A34, SSTR5, RNVU1-2, GNB5, PDXDC1, NAAA, SPRYD4, MTFR2, TMEM43, UBE2I, TYW1, UBAC1,
AC105094.2, RHPN1-AS1, HNRNPMP2, OR52K2, CLUHP3, LINC01993, RBAK-RBAKDN, MICF, ENSG00000236420, ENSG00000249738, ZCCHC2, CCDC66, HTR3D, C1QB, FGF14, AL078645.1, LIN28A, ZNF512B, RPS7P1, ZNF818P, PCLAF, IGSF1, ENSG00000234177, MIR591, ACSBG2,
C4orf36, KRT18P6, NSG2, CFAP119, CFAP263, ALCAM, FCER1G, TAC1, RN7SL757P, KAT6B, ENSG00000276302, ZNF772, MND1, RNA5SP200, TRAK2, STK36, H2BP3, AL049833.2, SLC25A51, ENSG00000273724, KRT18P41, ENSG00000249301, HOMER1, GJC3, KALRN,
STRN4, MPP1, PRR4, METRNL, TRAJ2, ENSG00000248986, SLC15A3, TMCC1, RNF169, AC007403.1, ZNF619, CDK5RAP1, RDH10, SOX17, LAP3, FLJ40194, DOK7, PIAS4, SNORA68, MMP24, MIR5586, ENSG00000163602, ANKRD20A8P, LINC01947, TUNAR,
ZDHHC2, RNA5SP21, MCF2L, EXOC2, ENSG00000226419, ANKRD33BP8, PSMC3, ENSG00000256984, ADGRL4, DSPP, LINC01257, DDRGK1, FDPSP9, LINC02612, LOC100129434, LOC105274304, SYT5, ENSG00000279368, AC113194.1, MIR4694, MALL, ARL14, TGFBR2, ENSG00000227097, AC092807.3,
HEY1, CDC20B, FSCN2, PHOX2B-AS1, TBC1D13, SNORD45C, AL122008.1, MIR7-3HG, PAPSS1, PRPF19, TRGV9, ANKMY2, VSX1, AC004257.1, AC015871.4, ENSG00000273658, ENSG00000275461, MOGAT3, LOC124903099, CA8, AC099541.1, AL162741.1, ECI2, PLAAT5, PGBD1,
AL365181.3, OR7E46P, ENSG00000280311, ANO6, UNG, DCAF10, ENSG00000250330, RNF220, SMAD5, ENSG00000257582, ENSG00000234509, NXT1, CARM1, BEX1, ENSG00000245910, TPRG1-AS2, AHSA2P, GAPDHS, RBM15, NOL10, DNM1, MRPS7, IL1RAP, MAPK9-DT, AC136475.7,
ENSG00000253563, FUT4, RPL32P6, ENSG00000229401, ENSG00000256206, ENSG00000273088, HMGCL, PLK3, LOC124900296, SPRR2D, CEP44, SDC3, TCAF1, SLC35F4, ENSG00000260702, WHR1, SHC2, EIF4G1, MIR6772, PNLIPRP3, LOC124903523, NR1D2, PHETA1, RAD21-AS1, VPS13A,
ENSG00000241146, SLITRK4, SFT2D1, ZBTB12, ENSG00000258982, DUSP5, DBI, ENSG00000186369, OVGP1, RN7SKP107, ENSG00000230690, AL672277.1, ABCC5-AS1, SNHG29, UNC93B1, ACYP2, CCDC33, SETBP1, GNE, COPG2, PMVK, ENSG00000267552, CLCN6, CDC25C, KRTAP22-1,
AC020978.5, SMAGP, BMAL2, RNF128, LINC01348, TVP23C, PBX1, TP53I11, MSRB3, AL357673.2, MT-TI, RNF114, ZIC1, ENSG00000228702, LINC01275, ENSG00000275468, ENSG00000223908, TRIM23, SYNC, UBE2A, RN7SL403P, C20orf144, SMAD3, ENSG00000271412, EXTL3-AS1,
ENSG00000237980, PCYOX1L, RRN3P1, HECTD3, VAPA, AL355297.2, LILRA1, MOB3B, ENSG00000262703, AC131956.2, MIR1302-3, PLEKHH3, FKBP11, ENSG00000231878, ENKUR, ENSG00000271697, TMCC2, CLVS2, AL139099.4, AC020559.1, KRT18P32, SMIM14-DT, GPC6-AS1, ENSG00000241438, AL390254.1,
NADSYN1, ENSG00000249069, AC021678.2, LINC00210, AC118755.2, AC022007.1, NUP214, MIR345, DLST, AC069234.1, TSC1, CEMP1, SNORD88B, MIR4256, MIR1915, PHAF1, AC027373.1, AL157871.5, RHEBL1, HSD17B8, ENSG00000272273, ADAM10, DYNC1LI2, CBFA2T2, ENSG00000226200,
MTHFR, MIR4505, PCSK1, LINC02104, GOLGB1, ENSG00000248711, HMGN1, TEX10, PLCG1-AS1, BANF1, AP001496.2, MAP4, NR1I2, ENSG00000227201, MRPS15, PHF23, RNVU1-14, AC104472.1, TSLIG1, ANKRD31, BCL2L11, ENSG00000257464, DAP-DT, AL133215.1, ENSG00000268510,
MIR760, AC072062.1, RHOH, ENSG00000278969, PDE4DIPP6, U2AF1L4, TRIM59-IFT80, MICOS10, RN7SL635P, AC005486.1, TMEM203, ENSG00000266013, CENPO, XRRA1, LOC122526780, SCN5A, TCF25, LSM10, ENSG00000281126, ENSG00000243679, SLC46A1, DNHD1, GAPLINC, AC068205.2, C12orf60,
CFAP58-DT, ZKSCAN7, LINC01513, RNA5SP146, DGCR6L, LOC105372738, MAGEH1, NODAL, NIFK-AS1, RPL31P49, ENSG00000263873, RNA5SP324, RMND1, SYN3, MAPRE3, SYP, AL136301.1, SBSPON, TUBB4A, SNORD22, ENSG00000262810, HMGA2-AS1, MOSMO, MIA2-AS1, ENSG00000257359,
CHLSN, RPL12P5, PYURF, ADAM17, RPL23A, ENSG00000228111, ENSG00000232203, ENSG00000279988, ENSG00000237945, RINL, ZFPL1, RAB4A-AS1, RPL7, RPL32P23, CHST7, STAM-DT, TTI2, PYY, MPDU1, RPL21P122, GDAP1L1, ENSG00000232725, MME, ANTKMT, SLC2A10,
SCML1, STAMBP, HAVCR2, ENSG00000272969, MIR33B, IL33R, HIF3A, ZNF280A, ALG1L10P, ENSG00000261582, RPS12P28, AC087672.1, FAT3, MYCL, PPIP5K2, SULT1C2, RN7SKP239, LINC02282, MYG1-AS1, INSIG2, CYB561D2, ABHD17A, EGOT, PPP6R2, ENSG00000237645,
CTXN1, C1QTNF8, MIR6744, SEMA4G, MBNL2, ENSG00000253410, CXorf38, LOC388282, ENSG00000243024, SHC4, PMAIP1, LINC01318, EPRS1, AL157937.1, SLC25A6, HSP90AB1, RPF2, PIGR, NPAS1, RAP1B, SPATA31J1, RPL23AP21, MGAT5, KIAA1143, SLC44A4,
CEP250, DLEC1, FAM81A, ENSG00000245322, TP63, CIBAR1, GAP43, OGDHL, HNRNPAB, MIR4757, AP001160.4, PUM2, SLC9B1, PDE2A, ASB5, SH2D2A, CROCC, AC131159.2, AC025918.1, AP003419.2, LINC01919, CREB3L2, ENSG00000249406, BRINP3-DT, ENSG00000280137,
ACY3, AL391095.3, ENSG00000259786, GTF2IRD1, AC053503.4, GDF15, ZMYM3, TTC5, LOC101926956, LDHAL6A, FGF11, DGCR2, APC2, ENSG00000204670, COL8A2, ESPN, RNU1-29P, ENSG00000236292, JAK2, C1orf94, GRIN1, GPLD1, HSPA1B, PRICKLE3, ELMO1,
CMKLR2, RTL5, LINC00862, ENSG00000230555, BPI, ENSG00000235298, AL161937.1, LOC102467226, PTPRQ, PSMB10, UBQLN4, FAM228B, ENSG00000214890, AC003965.2, MRPL12, ROM1, DGAT2, RN7SKP168, ALG12, CRTAP, LOC124904137, TULP2, MAN1A2, SLC71A2, PCDH10-DT,
MTARC2, LRRC37A3, GAR1-DT, ZNF841, SCRT2, MIR4645, H2BC16P, RN7SKP196, COPB2-DT, ESRRA, LINC02823, MTRF1L, SLC12A2-DT, EXOC1, AC064802.1, AL117339.4, ENSG00000261220, AGBL1, MIRLET7A2, LINC01635, PSPC1, BSX, AC090970.2, MNX1, ENSG00000280603,
TTC9-DT, ANKRD20A18P, FBL, AKAP8L, RNA5SP195, TIMM10, AC068580.1, HTRA4, FCAR, BRPF1, ENSG00000242267, BATF2, SCAMP5, EPHA6, LINC02961, ENSG00000280417, GBE1, DCAF13, AC093503.2, ENSG00000260650, TIGIT, CXXC5, TTC28-AS1, GNG7, AL590440.1,
NAPG, RBM27-POU4F3, AL590068.2, ENSG00000243495, CLDN18, PPP4C, ENSG00000258788, MAPRE1, SLC6A17-AS1, TRPA1, AC025752.1, ARHGAP18, DDO, CD24, RNU6-1053P, RAB22A, RNU1-108P, C1orf105, ENSG00000229716, TMTC1, MIR5092, AC116609.2, AC073517.1, EEF1E1, PKP1,
C7orf25, LINC00689, RNU6-1158P, ENSG00000260498, ENSG00000230204, U2AF1, INPP5A, FAM216A, FRAT1, FSCN1, MLLT10, AP001160.3, PAICS, ENSG00000242337, ENSG00000197536, ENSG00000249096, CELSR1, HDAC3, SLC25A32, ENSG00000226580, FADD, ENSG00000276530, ENSG00000267446, GYG1, ENSG00000233547,
AC048382.6, TSPOAP1-AS1, AL513321.2, AL356310.1, AL137026.1, ENSG00000253952, CTIF, AC126696.1, RNU6-1106P, ACHE, SGO1, GPR137C, DPH6-DT, ENSG00000232212, PLEKHG6, AL445647.1, ENSG00000227634, STX16-NPEPL1, MIR6853, AC021785.1, PPIC, CKM, URM1, RN7SKP193, LOC124900481,
ENSG00000250159, LINC02762, CLDN5, RNU6-20P, ENSG00000260828, TRIM3, NPPC, LINC01465, ZNF560, SLC2A7, H4C12, SNHG1, CST9LP2, AC010654.1, KCNIP1-OT1, H3C12, ENSG00000225334, MRPL48, DNAJC22, GPATCH4, IREB2, PRKG2-AS1, PLEKHA1, FAR2P4, RPL23AP51,
FERMT1, SPATS2L, SERINC4, MAML1, IL33, KIAA1217, USP36, GID4, ENSG00000283117, ENSG00000283108, SSBP2, SHOC2, ENSG00000267318, RN7SL30P, ASAP1, CRYBG2, STK24, SRRM2, MYO15B, GPR50, LOC102723566, AC061975.1, FBRS, CSGALNACT1, ACTR3,
RNU4-11P, PHRF1, CDC37, ENSG00000280671, SCARNA18, AC005618.3, C1orf185, CDK1, LINC02833, RNU6-971P, ENSG00000280412, ZNF793-AS1, CDC20-DT, ENSG00000279803, RTN4RL1, LOC105374901, SOBP, DMBT1, MTND2P23, LOC124909383, SMAD9, MZT2B, PTPN7, ERMN, REV3L,
ENSG00000226054, LINC02139, CROCC2, SRGAP3, SYT1, AC013565.3, PLAC9, CCDC22, LRRTM4-AS1, AC010913.1, CCDC88A, CAMK2B, SH3TC2-DT, AC092849.2, PREX2, RNASEL, CNNM3, ENSG00000257376, GLP2R, PLCXD1, ENSG00000233708, WFDC3, TYW2, PABPC4, AC104777.1,
ENSG00000259863, ZFP30, BCL7A, TMEM212, XRN2, LPCAT2BP, ADORA2A, NAA25, PIK3R4, SYT4, RNA5SP22, TTPA, REEP3, GPHB5, ACTA1, OOSP1P1, CIZ1, NUDCD1, CERS1, ZNF19, RAET1E, ANKRD33, AC006557.3, AC006037.1, RRP15,
NES, PANX1, LINC01391, AC114956.1, CBARP, BCDIN3D-AS1, APBB1, FFAR2, ENSG00000279439, CFL1, MTHFD1, FGF14-IT1, BIRC2, POMGNT1, ROS1, CFAP99, AL162151.1, AC009065.1, MICU1, CNTLN, CD33, DENND10, AKNA, ATR, LMO7
